Module: regulation of localization (GO) (M63)
Species: Homo sapiens
Database: Blood transcription modules (Li and others, 2014)

Genes (12):
AKT1, ARAP1, ARHGDIA, FLNA, MAP2K2, NAPA, NR1H2, PKN1, SNX17, STXBP2, TGFB1, TSC2
